# regulation of cilium beat frequency

Organism: Danio rerio
Source: Gene Ontology annotations
Aspect: biological process
Evidence codes: IBA biological aspect of ancestor; IMP mutant phenotype; ISS sequence or structural similarity

Any process that modulates the frequency of cilium movement, the directed, self-propelled movement of a cilium.

Genes annotated directly (2):
- cfap206 (cilia and flagella associated protein 206): involved in, ISS; IBA
- cyb5d1 (cytochrome b5 domain containing 1): involved in, IMP PMID:33875586

Further genes annotated to more specific terms (4):
- cfap20 (cilia and flagella associated protein 20)
- foxj1a (forkhead box J1a)
- gle1 (GLE1 RNA export mediator)
- ttll6 (tubulin tyrosine ligase-like family, member 6)

Identifier: GO:0003356
Synonyms: regulation of microtubule-based flagellum beat frequency
Parent terms: is a regulation of cilium movement
Child terms with annotated genes: regulation of cilium beat frequency involved in ciliary motility (4)
